Relations of Homo sapiens FOXD2 in curated interaction databases, through Pathway Commons

FOXD2 interacts with ARID5A (IntAct/BioGRID) [PMID 32296183]; CADPS (BioGRID) [PMID 32296183]; CGRRF1 (IntAct/BioGRID) [PMID 26186194, 28514442, 33961781]; CIC (BioGRID) [PMID 29844126]; CYSRT1 (IntAct/BioGRID) [PMID 32296183]; FOXD4 (IntAct/BioGRID) [PMID 28514442, 33961781]; FOXD4L6 (IntAct/BioGRID) [PMID 26186194, 28514442, 33961781]; FOXH1 (IntAct/BioGRID) [PMID 32296183]; KRTAP15-1 (IntAct/BioGRID) [PMID 32296183]; KRTAP19-2 (IntAct/BioGRID) [PMID 32296183]; KRTAP19-7 (IntAct/BioGRID) [PMID 32296183]; KRTAP21-2 (IntAct/BioGRID) [PMID 32296183]; KRTAP22-1 (BioGRID) [PMID 32296183]; KRTAP3-2 (IntAct/BioGRID) [PMID 32296183]; KRTAP6-2 (IntAct/BioGRID) [PMID 32296183]; KRTAP6-3 (BioGRID) [PMID 32296183]; KRTAP8-1 (IntAct/BioGRID) [PMID 32296183]; MAGEA8 (BioGRID) [PMID 33961781]; MAGED1 (IntAct/BioGRID) [PMID 32296183]; NOTO (IntAct/BioGRID) [PMID 32296183]; POU2AF1 (IntAct/BioGRID) [PMID 32296183]; PPP2R2B (BioGRID) [PMID 33961781]; SPMIP9 (IntAct/BioGRID) [PMID 32296183]; TLE5 (IntAct/BioGRID) [PMID 32296183].